microRNA set: CCUGCUG
Species: Rattus norvegicus
Database: miEAA, miRBase Seed family mature

microRNAs (1):
rno-miR-370-3p
